Transcription factor: NFIB (nuclear factor I B)
Species: Homo sapiens
Database: ChEA3 tissue library, adipose
Content: genes co-expressed with the factor in samples of this tissue

Co-expressed genes (300):
NFIA, EBF1, LPP, BAZ2B, ARID1B, MDM4, ANKRD12, UTRN, DMD, KMT2C, BRD10, ATF7IP, CFLAR, MAST4, WNK1, CFAP69, KANSL1, NFAT5, MPV17L, CYP46A1, LYST, FBXO15, TSHZ2, ZNF471, ZNF704,
KMT2E, BLTP1, POU2F1, CCSER1, SMG1, SYNE2, TCF4, CHD9, ANKRD36B, MAK, AKAP9, B4GALNT2, CAPS2, PCM1, ABCA10, TRAPPC3L, ZEB2, SHPRH, BMPR2, MYCBP2, NIPBL, SPATA6L, PHC3, FGF13, LHFPL5,
GATAD2B, RPS4XP5, ELK4, AFF1, FCRL5, SMAD2, ZNF429, ASB4, RALGAPA2, ADAM32, TIGD1, TNRC6C, SOX5, DDX3P1, SMARCA2, POTEC, ANKRD36, RBMS3, N4BP2L2, ZNF292, ASH1L, PCDH9, GCSAML, INO80D, AGO3,
VPS13C, CEACAM1, SYCP1, ERVW-1, ZNF280D, RP11-15J10.8, PBRM1, RP11-536C10.3, ANO2, YES1P1, RREB1, NPIPB4, SLFN12L, ZBTB37, KALRN, RP11-386I23.1, PZP, SERPINA10, ABCA6, ATRX, PREX2, GALR1, UBN2, GAB1, STARD9,
CRYBG3, INO80C, ADGB, TJP1, RUNX1T1, CCDC169, SZT2, ZNF493, KMT2A, SLC68A2P, DIAPH2, GPR155, TET2, CTD-2554C21.2, PPP1R12B, USF3, DNM3, RP11-124L9.2, TNRC6A, MRTFB, DDHD1, ZNF264, TNS1, RP11-749H20.3, THSD7A,
TECRL, SERBP1P6, FRYL, ERICH1, EFHC1, CCDC30, BICRAL, COBLL1, PLEKHA5, CLASP2, ZC3H6, TPH2, PRRC2C, EPPIN, RBM28, TTC34, SCAPER, BCL2, SHOC1, BOD1L1, FBXL2, AKR1B15, CARINH, NSD3, RPL7L1P9,
HERC1, SIK2, CWF19L2, KAT6A, KANSL1L, POU5F2, HECTD4, USP34, MACF1, ACSM2A, PHF3, PCDHB16, PBX1, CLN5, IQCF3, MKRN5P, ELF2, SSBP2, NCOA1, SYNE3, DOCK4, GOLGB1, PCDHB13, SPDYE16, ITSN2,
EGFEM1P, ZNF91, RLIMP1, TULP4, FMO5, GOLGA4, FOXP1, XRCC2, AL354822.1, RP11-454F8.2, ARID4A, CREBBP, CCND2, CEACAM8, RABGAP1L, HIPK2, HYCC2, ALPK1, TUT4, ZFPM2, PDZD2, NOTCH2NLA, MAGI1, MBD5, TNRC6B,
PTPRS, ZSCAN30, RP11-646I6.3, AP000769.1, IGFL4, SPTBN1, MAML2, FRY, CNOT4, BDP1, NFX1, SON, CCDC171, KCNC4, RP11-274B21.1, NRDE2, NHSL2, ITSN1, XRN1, OPRM1, ZNF207, CCDC144A, HIPK3, ZNF814, NOPCHAP1,
FBXL20, GARNL3, ALMS1, PGBD2, NR3C2, RP11-139K1.2, AHNAK, SCAF11, EYS, BRAF, CSPP1, KCNV1, SNRPGP4, RSF1, TEX35, TRMT10B, DYNAP, VPS13D, ZNF37A, RP11-9J18.1, RNF152, CSMD3, CDC42BPA, BCAS3, AC024560.3,
ZNF208, MKLN1, LOC100421166, ZBTB10, FIGN, HTR1DP1, EPC1, DIP2C-AS1, PPP1R9A, SECISBP2, BPTF, ARHGAP15, MAGI2, SHROOM4, DGKH, ABCA9, CHP2, ATXN2, TSPAN19, CEACAMP5, RP11-203I2.2, DYNC2I1, MTRFR, FRMD4B, MYLK3,
THSD7B, RBMS2, SETD5, BX004987.1, CYB5R4, LECT2, NBPF19, ARHGEF12, ANKHD1, EFCAB5, RP11-1264N5.1, RNF180, AC005477.1, TCAF2, EP300, KDM7A, ANKRD20A8P, CPN2, ENPP6, REL, C6orf163, ACSM2B, RPS26P21, TAF8, PSG3
